Mmp11
Mus musculus, miEAA, miRTarBase mature

microRNAs (8):
mmu-miR-467f, mmu-miR-98-5p, mmu-miR-669m-3p, mmu-miR-466f-3p, mmu-miR-669b-5p, mmu-miR-425-5p, mmu-miR-129-5p, mmu-miR-5101
